GO term: phosphoglycerate kinase activity
Species: Candidozyma auris
Database: Gene Ontology annotations
Description: Catalysis of the reaction: 3-phospho-D-glycerate + ATP = 3-phospho-D-glyceroyl phosphate + ADP + H+.
Identifier: GO:0004618
Parent terms: is a kinase activity; is a phosphotransferase activity, carboxyl group as acceptor
Aspect: molecular function
Evidence codes: IEA electronic annotation

Genes annotated directly (1):
- CJI97_002521: enables, IEA
